Apolipoprotein(a) (LPA)
Therapeutic Target Database, clinical trial target

Gene: LPA
Synonyms: Lp(a); Lipoprotein(a); LPA; Apo(a)
Class: Apolipoprotein
EC number: EC 3.4.21.-
Function: Apo(a) is the main constituent of lipoprotein(a) (Lp(a)). It has serine proteinase activity and is able of autoproteolysis. Inhibits tissue-type plasminogen activator 1. Lp(a) may be a ligand for megalin/Gp 330.

Drugs by highest clinical status
Phase 2: LY3473329
Phase 1: MG-1102 (modulator)
